DLIT_143, allen brain
Homo sapiens, Human Reference Atlas ASCT+B tables

Located in: gray matter of forebrain
Organ: allen brain
References: Siletti, Kimberly et al. 2022. "Transcriptomic diversity of cell types across the adult human brain." bioRxiv. https://doi.org/10.1101/2022.10.12.511898; https://doi.org/10.1101/2022.10.12.511898

Gene markers (3):
CMTM8, LINC01821, AC005150.1
